# Uterine sarcoma

Organism: Homo sapiens
Source: Enrichr library Rare Diseases GeneRIF ARCHS4 Predictions
Set type: genes associated with a disease
Resource: https://www.ncbi.nlm.nih.gov/gene/about-generif

Genes (200):
ABCC1, ABCD1, ABL1, ACIN1, ACTN1, ACTN4, AKT1, AKT1S1, ANAPC2, ANKRD52, AP3D1, APH1A, APLP2, ARHGEF11, ARHGEF2, ATP13A3, ATXN2L, ATXN7L3, B4GALT5, BAG6, BAX, BCAR1, BCL9L, BLTP2, CALR,
CANT1, CAPNS1, CARM1, CCAR2, CCDC71, CDC42BPB, CENPB, CHMP4B, CHPF2, CLIC4, CLPTM1, CLTC, CLUH, CMTR1, CNOT1, CNOT12, CNOT3, COPG1, CRTAP, CTNNA1, CYFIP1, DAG1, DAPK3, DDB1, DLST,
DNM2, DVL3, EEF2, EIF3B, EIF4G1, EIF4H, ERF, ETF1, FAM120A, FBXL19, FKBP10, FLII, FLNA, GAA, GALNT2, GANAB, GATAD2A, GCN1, GNB2, GPR107, GRINA, GTF3C1, HCFC1, HDGF, HDLBP,
HIRA, HMGXB3, HNRNPL, HNRNPUL1, HTT, HUWE1, HYOU1, ICMT, ILF3, INCENP, INF2, INPPL1, INTS1, IPO7, IRAK1, ISY1-RAB43, ITGB5, KDM5C, KHSRP, KIFC1, KIRREL1, KLF16, LAMC1, LAMP1, LASP1,
LMNA, LMNB1, LMNB2, LRRC59, MAPKAP1, MAPKAPK2, MGAT1, MGAT4B, MLEC, MMP14, MOGS, MYH9, MYO1C, MYO1E, MYO9B, MYOF, NACC1, NCOR2, NDST1, NECTIN2, NELFB, NFE2L1, NIBAN2, NOMO1, NOP9,
NUCB1, OGFR, P4HB, PACSIN2, PCNX3, PES1, PHRF1, PIEZO1, PIP5K1A, PKM, PLCB3, PLEKHM2, PLXNB2, PNPLA6, PRKCSH, PRPF19, PRPF8, PRRC2A, PSMD3, PTBP1, PTPA, RAB1B, RAB35, RAB5C, RAD23B,
RCC2, RRBP1, SART1, SBNO2, SCAF1, SDF4, SEC16A, SEC61A1, SELENON, SENP3, SEPTIN9, SERPINH1, SH3PXD2B, SHC1, SLC39A7, SLC4A2, SLC7A1, SMARCD2, SMG5, SND1, SNX33, STRN4, SUPT6H, SURF4, SZRD1,
TAOK2, TFE3, TKT, TLN1, TMEM63B, TPD52L2, TPM4, TRAF7, TRIM25, TRIM28, TRIP10, TRRAP, TSPAN4, TTYH3, U2AF2, UBA1, UBE2Z, UPF1, VARS1, VCP, WDR1, XAB2, YKT6, ZC3H7B, ZDHHC5
